Organism: Homo sapiens
Source: miEAA, GO Annotations indirect mature

microRNAs (47):
- hsa-let-7b-5p
- hsa-miR-101-3p
- hsa-miR-1236-5p
- hsa-miR-1272
- hsa-miR-132-3p
- hsa-miR-148b-3p
- hsa-miR-15a-5p
- hsa-miR-15b-5p
- hsa-miR-16-5p
- hsa-miR-183-5p
- hsa-miR-195-5p
- hsa-miR-21-5p
- hsa-miR-2114-5p
- hsa-miR-30c-5p
- hsa-miR-3148
- hsa-miR-3160-3p
- hsa-miR-320a-3p
- hsa-miR-338-5p
- hsa-miR-33a-5p
- hsa-miR-34a-5p
- hsa-miR-376c-3p
- hsa-miR-424-5p
- hsa-miR-4300
- hsa-miR-4330
- hsa-miR-4426
- hsa-miR-4496
- hsa-miR-4524a-5p
- hsa-miR-4524b-5p
- hsa-miR-4537
- hsa-miR-4643
- hsa-miR-4647
- hsa-miR-4662b
- hsa-miR-4765
- hsa-miR-497-5p
- hsa-miR-503-5p
- hsa-miR-544a
- hsa-miR-5588-3p
- hsa-miR-5591-5p
- hsa-miR-605-5p
- hsa-miR-6090
- hsa-miR-646
- hsa-miR-6726-5p
- hsa-miR-6827-5p
- hsa-miR-6838-5p
- hsa-miR-8077
- hsa-miR-920
- hsa-miR-98-5p

microRNA set: cerebral cortex radial glia-guided migration (GO:0021801)
